Chaetodipus intermedius: curated Gene Ontology annotations
Source: UniProt-GOA
Evidence codes: ISS sequence or structural similarity

mitochondrial inner membrane (cellular component, GO:0005743)
- MT-CYB (Cytochrome b): located in, ISS
